DNA replication initiation
Drosophila melanogaster, Gene Ontology annotations

The process in which DNA-dependent DNA replication is started; it begins when specific sequences, known as origins of replication, are recognized and bound by the origin recognition complex, followed by DNA unwinding.

Identifier: GO:0006270
Synonyms: DNA-dependent DNA replication initiation
Parent terms: is a DNA metabolic process; part of DNA-templated DNA replication
Child terms with annotated genes: cell cycle DNA replication initiation (5)
Aspect: biological process
Evidence codes: IBA biological aspect of ancestor; IC inferred by curator; IDA direct assay; IEA electronic annotation; IMP mutant phenotype; ISS sequence or structural similarity; NAS non-traceable author statement; TAS traceable author statement

Genes annotated directly (18):
- Cdc45 (Cell division cycle 45): involved in, IC PMID:16798881; IEA; IBA; ISS PMID:11024168
- mus101 (mutagen-sensitive 101): involved in, IBA
- Noc3 (Nucleolar complex protein 3): involved in, IBA
- Orc1 (Origin recognition complex subunit 1): involved in, IDA PMID:10346817; NAS PMID:25762138; IBA
- Orc2 (Origin recognition complex subunit 2): involved in, IDA PMID:10346817; IMP PMID:21933960; NAS PMID:25762138; IBA
- Orc3 (Origin recognition complex subunit 3): involved in, IDA PMID:10346817; NAS PMID:25762138; IBA
- Orc4 (Origin recognition complex subunit 4): involved in, IDA PMID:10346817; NAS PMID:25762138; IBA
- Orc5 (Origin recognition complex subunit 5): involved in, IDA PMID:10346817; NAS PMID:25762138; IBA
- Orc6 (Origin recognition complex subunit 6): involved in, IDA PMID:10346817; NAS PMID:25762138; IBA
- PolA1 (DNA polymerase alpha subunit 1): involved in, IDA PMID:2128488
- PolA2 (DNA polymerase alpha subunit 2): involved in, IDA PMID:2128488; ISS; IBA
- Prim1 (DNA primase subunit 1): involved in, IDA PMID:2128488; IEA
- Prim2 (DNA primase subunit 2): involved in, IDA PMID:2128488; IBA; IEA
- Psf1 (Partner of Sld Five 1): involved in, IC PMID:16798881
- Psf2 (Partner of Sld Five 2): involved in, IC PMID:16798881
- Psf3 (Partner of Sld Five 3): involved in, IBA
- rec (recombination-defective): involved in, TAS PMID:10872463
- Sld5 (Sld5): involved in, IC PMID:16798881

Genes annotated directly: involved in, IEA (4):
- dpa (disc proliferation abnormal)
- Mcm2 (Minichromosome maintenance 2)
- Mcm3 (Minichromosome maintenance 3)
- Mcm6 (Minichromosome maintenance 6)

Genes annotated directly: involved in, IEA; IBA (4):
- Mcm10 (Minichromosome maintenance 10)
- Mcm5 (Minichromosome maintenance 5)
- Mcm7 (Minichromosome maintenance 7)
- Cdc6 (Cell division cycle 6)

Complexes and other annotated entities (2):
- DNA polymerase alpha:primase complex: involved in, IDA PMID:2128488
- Nuclear origin recognition complex: involved in, NAS PMID:25762138

Further genes annotated to more specific terms (1):
mei-218
